# cAMP transport

Organism: Macaca mulatta
Source: Gene Ontology annotations
Aspect: biological process
Evidence codes: IEA electronic annotation

The directed movement of cyclic AMP (cAMP), into, out of or within a cell.

Genes annotated directly (2):
- ABCC4 (ATP binding cassette subfamily C member 4): involved in, IEA
- ABCC5 (ATP binding cassette subfamily C member 5): involved in, IEA

Identifier: GO:0070730
Synonyms: cyclic AMP transport
Parent terms: is a purine ribonucleotide transport; is a adenine nucleotide transport; is a cyclic nucleotide transport
